SYF2
Homo sapiens, Enrichr library BioPlex 2017

Set type: proteins that physically interact with the named protein or belong to its complex
Resource: http://bioplex.hms.harvard.edu/

Genes (35):
AQR, BCAS2, BTBD1, BUD31, CCDC12, CDC40, CDC5L, CRNKL1, CWF19L1, CWF19L2, DHX35, DHX8, DVL3, ELAVL2, ESS2, GCFC2, GPATCH1, ISY1, NKAPD1, PLRG1, PPIE, PRPF19, RBM22, SNRPA1, SNRPE,
SNRPG, SNRPN, SNW1, TRA2A, TSSC4, USB1, WDR83, XAB2, YJU2, ZC3H18
